Organism: Danio rerio
Source: FishEnrichr library Anatomy GeneRIF Predicted zscore
Set type: genes predicted for the term from their co-expression with genes already linked to it

Genes (40):
mmp9, ift172, hmmr, mid1ip1l, brca2, kif11, foxj1a, aldh1a2, myo1b, mvp, ahi1, ehd1b, hnf4a, ihhb, slc2a10, rab8a, cd36, ihha, cyp11a1.2, nherf1a, tjp3, tmem67, ifitm1, p2rx4a, esr2a,
fn1a, anxa4, urb2, uhrf1, cdkl1, sec61a1a, plxnb2a.1, rnf213a, lnx2b, haus3, anln, fabp2, cdh1, cyp11a1.1, gsdf

Gene list: pore
